# BIOCARTA_HDAC_PATHWAY

Organism: Rattus norvegicus
Source: MSigDB C2, Enrichment Map gene sets
Note: members projected from human orthologs

Genes (18):
Igf1 Ppp3ca Myod1 Igf1r Cabin1 Nfatc2 Mapk14 Insr Akt1 Ppp3cc Ppp3cb Map2k6 Pik3cg Ywhah Camk1 Avp Camk1g Pik3r1
